Organism: Homo sapiens
Source: Harmonizome dataset GO Biological Process Annotations 2015
Set type: biological process

Genes (8):
- BMP4 (bone morphogenetic protein 4)
- IQGAP1 (IQ motif containing GTPase activating protein 1)
- LAMB2 (laminin subunit beta 2)
- MAGI2 (membrane associated guanylate kinase, WW and PDZ domain containing 2)
- MYO1E (myosin IE)
- NPHS1 (NPHS1 adhesion molecule, nephrin)
- NPHS2 (NPHS2 stomatin family member, podocin)
- PODXL (podocalyxin like)

Gene set: glomerular visceral epithelial cell development
The process whose specific outcome is the progression of a glomerular visceral epithelial cell over time, from its formation to the mature structure. A glomerular visceral epithelial cell is a specialized epithelial cell that contains feet that interdigitate with the feet of other glomerular epithelial cells. (Gene Ontology, GO_0072015)
Link: http://amigo.geneontology.org/amigo/term/GO:0072015
